Organism: Macaca mulatta
Source: Gene Ontology annotations
Aspect: biological process
Evidence codes: IEA electronic annotation

Genes annotated directly (1):
- ISL1 (ISL LIM homeobox 1): involved in, IEA

Further genes annotated to more specific terms (1):
CD34

GO term: positive regulation of macrophage colony-stimulating factor production
Any process that activates or increases the frequency, rate or extent of macrophage colony-stimulating factor production.
Identifier: GO:1901258
Synonyms: activation of M-CSF production; positive regulation of M-CSF production; up regulation of M-CSF production; up regulation of macrophage colony-stimulating factor production; up-regulation of M-CSF production; up-regulation of macrophage colony-stimulating factor production
Parent terms: is a positive regulation of cytokine production; is a regulation of macrophage colony-stimulating factor production
Regulates: positively regulates macrophage colony-stimulating factor production
Child terms with annotated genes: positive regulation of granulocyte colony-stimulating factor production (2)
